Set: MP_ABNORMAL_PARTIAL_THROMBOPLASTIN_TIME
Species: Mus musculus
Database: MSigDB 2026.2.Mm, Mammalian Phenotype Ontology
Description: abnormal amount of time it takes blood to clot after the addition of phospholipid, calcium, and an activator, e.g., silica, kaolin; measure of the quality of the intrinsic and common coagulation pathways
Exact source: MP:0012357

Members (16):
F12 Mgat4b F3 F9 Txnip Mgat2 F7 Stxbp5l F11 Mfng Bmal1 F5 Kng1 Yod1 Vwf Klkb1
